Organism: Homo sapiens
Source: Harmonizome dataset GeneRIF Biological Term Annotations
Set type: biological term
Association: gene-biological term associations from literature-supported statements describing functions of genes
Measurement: association by literature curation

Genes (11):
- GSTM1 (glutathione S-transferase mu 1)
- CYBRD1 (cytochrome b reductase 1)
- HJV (hemojuvelin BMP co-receptor)
- CYP1A2 (cytochrome P450 family 1 subfamily A member 2)
- UROD (uroporphyrinogen decarboxylase)
- CP (ceruloplasmin)
- HFE (homeostatic iron regulator)
- TFRC (transferrin receptor)
- HAMP (hepcidin antimicrobial peptide)
- TRAPPC2 (trafficking protein particle complex subunit 2)
- SLC40A1 (solute carrier family 40 member 1)

Gene list: tarda
